Organism: Homo sapiens
Source: miEAA, miRTarBase mature

microRNAs (12):
- hsa-miR-1236-3p
- hsa-miR-1299
- hsa-miR-4639-3p
- hsa-miR-4778-3p
- hsa-miR-4782-5p
- hsa-miR-507
- hsa-miR-516b-5p
- hsa-miR-557
- hsa-miR-5706
- hsa-miR-627-3p
- hsa-miR-6515-3p
- hsa-miR-8064

microRNA set: KBTBD13
